Organism: Mus musculus (genes given as human orthologs)
Source: Harmonizome dataset MPO Gene-Phenotype Associations
Set type: phenotype
Association: gene-phenotype associations from phenotyping studies of knockout mice
Measurement: association by various assays depending on phenotype

Genes (9):
AGTR1, AGTR2, ATP1A2, GM2A, MANBA, NAGLU, NR2E1, NTRK2, ZIC2

Set: abnormal amygdala morphology
any structural anomaly of the almond-shaped body of basal nuclei anterior to the inferior horn of the lateral ventricle of the brain, within the temporal lobe; this area is involved in aggression and fear responses (Mammalian Phenotype Ontology, MP_0000818)
Link: http://www.informatics.jax.org/searches/Phat.cgi?id=MP:0000818
